autosomal dominant nonsyndromic deafness 27
Mus musculus, Alliance of Genome Resources disease annotations

An autosomal dominant nonsyndromic deafness that has material basis in variation in the chromosome region 4q12-q13.1.

Identifier: DOID:0110556
Synonyms: autosomal dominant deafness 27; autosomal dominant nonsyndromic hearing loss 27; DFNA27
Parent terms: is a autosomal dominant nonsyndromic deafness
Evidence codes: IEA electronic annotation

Associated genes (1):
- Rest (RE1-silencing transcription factor): implicated via orthology, IEA based on REST (Hsa)
